microRNA set: positive regulation of cell death
Species: Homo sapiens
Database: miEAA, miRPathDB GO Biological process mature

microRNAs (81):
- hsa-let-7g-3p
- hsa-miR-106a-5p
- hsa-miR-125a-5p
- hsa-miR-125b-1-3p
- hsa-miR-125b-5p
- hsa-miR-126-3p
- hsa-miR-128-3p
- hsa-miR-130a-3p
- hsa-miR-130b-3p
- hsa-miR-133a-3p
- hsa-miR-133b
- hsa-miR-135a-5p
- hsa-miR-135b-5p
- hsa-miR-138-5p
- hsa-miR-141-3p
- hsa-miR-145-5p
- hsa-miR-1469
- hsa-miR-146a-5p
- hsa-miR-148a-3p
- hsa-miR-152-3p
- hsa-miR-153-3p
- hsa-miR-155-5p
- hsa-miR-15a-5p
- hsa-miR-15b-5p
- hsa-miR-16-5p
- hsa-miR-17-3p
- hsa-miR-17-5p
- hsa-miR-182-5p
- hsa-miR-184
- hsa-miR-18a-5p
- hsa-miR-193a-3p
- hsa-miR-196b-5p
- hsa-miR-199a-5p
- hsa-miR-19a-3p
- hsa-miR-200a-3p
- hsa-miR-200b-3p
- hsa-miR-200c-3p
- hsa-miR-203a-3p
- hsa-miR-204-5p
- hsa-miR-205-5p
- hsa-miR-206
- hsa-miR-21-5p
- hsa-miR-214-3p
- hsa-miR-218-5p
- hsa-miR-22-3p
- hsa-miR-221-3p
- hsa-miR-223-3p
- hsa-miR-23a-3p
- hsa-miR-25-3p
- hsa-miR-27a-3p
- hsa-miR-27b-3p
- hsa-miR-29a-3p
- hsa-miR-29b-3p
- hsa-miR-29c-3p
- hsa-miR-301a-3p
- hsa-miR-301b-3p
- hsa-miR-30a-3p
- hsa-miR-30a-5p
- hsa-miR-30b-5p
- hsa-miR-30c-5p
- hsa-miR-323a-3p
- hsa-miR-34a-3p
- hsa-miR-34a-5p
- hsa-miR-34c-5p
- hsa-miR-3659
- hsa-miR-376c-3p
- hsa-miR-429
- hsa-miR-4295
- hsa-miR-449a
- hsa-miR-451a
- hsa-miR-490-5p
- hsa-miR-491-5p
- hsa-miR-505-5p
- hsa-miR-518c-3p
- hsa-miR-6732-5p
- hsa-miR-6826-5p
- hsa-miR-744-5p
- hsa-miR-892b
- hsa-miR-9-5p
- hsa-miR-92a-2-5p
- hsa-miR-96-5p
